Organism: Schizosaccharomyces pombe
Source: Gene Ontology annotations
Aspect: biological process
Evidence codes: ISO sequence orthology

Genes annotated directly (1):
- SPOM_SPAC23H3.12C: involved in, ISO

GO term: mitochondrial potassium ion transmembrane transport
The process in which a potassium ion is transported across a mitochondrial membrane, into or out of the mitochondrion.
Identifier: GO:0140141
Parent terms: is a potassium ion transmembrane transport
